# GFI1 (growth factor independent 1 transcriptional repressor)

Organism: Homo sapiens
Source: ChEA3 tissue library, urinary
Content: genes co-expressed with the factor in samples of this tissue

Co-expressed genes (300):
EOMES, RP11-277P12.6, GZMA, SIRPG, XCL2, CD8B, MTND6P4, TRAC, TRBC2, RP5-1174J21.1, MTND6P3, MTND4P24, SIT1, RP11-40C6.2, XCL1, RPL41P2, GZMK, AC092933.3, RP11-563H6.1, RP11-36C20.1, AC008759.1, CCL4, FCRL6, HCST, AC008065.1,
TIGIT, MTND4P13, IGFLR1, RP11-692N5.2, CD8A, CD37, CTB-159G17.3, CCL4L2, MTND4LP1, TPSAB1, RP11-328L11.1, RPS20P14, EIF1P3, RPL7P2, MTCO2P2, RP11-12M9.3, RP11-478C6.4, RP11-67P15.1, AC092066.6, CYCSP45, RP5-1052M9.1, RP11-174N3.4, PPIAL4E, TPSB2, HMGB1P22,
RPL34P34, RPS23P8, BCL11B, CTA-276O3.4, TRBC1, RPL35AP4, GMFG, CD247, RPL18AP3, RPL32P14, AL645728.1, MTCO1P3, CXCR4, ADCYAP1, IFNG, CTSW, TRGC2, CD2, RP11-234N17.1, RP11-24C14.1, RUNX3, AC009245.3, IGHG3, AC073657.1, CXCR3,
COX7CP1, CRTAM, RP11-655G22.2, SLAMF6, RTN3P1, TIMM8BP2, AC019084.7, AC012671.2, CXCL13, CTD-2528L19.3, NKG7, ATP5F1EP2, IGLC7, ROBO2P1, BTF3P14, BTF3P11, PIM2, RGS10, IGLC1, RP11-283C24.2, IGHG4, CD3D, RPL7P9, RP11-253E3.1, PRF1,
CD3G, RP11-345J4.6, CCDC74BP1, IGHGP, DERL3, ARL2BPP6, CTD-2184D3.1, RP5-1099D15.1, CMTM7, AC007347.1, RP11-771F20.1, CTC-505O3.1, CTD-2320J21.1, IGHV7-34-1, RPS3AP6, RP11-425L10.1, AC005786.3, GZMM, CCL8, FGFBP2, RP11-43D4.2, KLRF1, CH17-8C20.5, ALOX5AP, LTB,
APOBEC3C, NDUFS5P5, TBX21, RP1-273G13.2, ACKR1, RP11-302F12.1, IL2RB, MTND1P23, TRBV3-1, MGC2752, TAGAP, RP4-717I23.2, FCGR1BP, CLEC4A, CD4, RP11-372E1.1, AC025750.5, RGS13, RP11-388M20.7, RPL23AP59, AP001052.1, WAS, BCL2A1, AC079767.3, ANKRD36P1,
GLCCI1, RP11-761N21.2, CIMIP2A, FYB1, GIMAP5, GZMH, FCER1G, CTC-398G3.1, RP1-102E24.1, RGS1, CH17-60O17.11, IGHVII-44-2D, TMSB4XP4, CXCR6, GPR18, MS4A7, TYROBP, IGHV1-68, RPS29, RP11-404E12.1, APOBEC3H, CALHM6, RP11-51F16.8, BTN3A1, CLEC9A,
HLA-DRB3, TOMM7, SIGLEC7, PTPRCAP, IL2RG, GPR171, IGLC6, ARHGAP30, AC097713.5, RPL5P22, KLRK1, SH2D1A, EVI2B, CD52, RPS3AP25, GPSM3, COX17, AF277315.13, CTLA4, HLA-DPB1, BTN3A2, RP11-230C9.1, MTND5P11, NCR3, CBX4,
TNFRSF17, GGTA1P, RP11-569H17.1, SH2D2A, KLF2, SNX20, CD53, CCDC152, FSCN3, RPS13P2, GNLY, CD79A, RGS2, AL691477.1, DUSP22, CD69, RP11-294C11.2, EVI2A, CTD-2555K7.1, KLRG1, NDUFAF3, RP11-550C4.4, TRMO, KANSL2, SAYSD1,
HLA-DOA, FAM30B, CPNE5, OR4D6, TENT4B, RPL13AP6, CPA3, HLA-DRB1, LSM6P2, RPL30P7, BACC1, LYAR, MS4A4A, NSMCE3, SCML4, TRMT112, RPL23AP74, HCLS1, MCOLN2, HLA-DRB4, AC008914.1, C19orf38, RDH14, JAKMIP1, PDCD1,
CCR5, RP11-244J10.1, TRBV14, CTD-2086L14.1, RPS15AP17, AC079250.1, APOC4, PSMB10, CELF2, PTAFR, HVCN1, ZNF48, RP11-69L16.3, RP11-515C16.1, PPM1M, SELPLG, P2RY13, PYHIN1, MS4A2, OR2W5, PEX39, MAX, IGLC2, RP11-174E22.2, CD200R1,
RP5-892F13.2, FCMR, XKRYP6, MRPS5P3, HLA-DOB, IGKC, NCF1C, RP11-557B9.1, C1QA, KRTCAP2, SNRPFP1, LPXN, RP11-507E23.1, CD3E, AC092580.1, RP11-598D12.1, ZNF683, NUDT17, LCP2, RPS13, TMCO2, GIMAP7, FN3KRP, SH3KBP1, TBCA
